GO term: axonemal A tubule inner sheath
Species: Bos taurus
Database: Gene Ontology annotations
Description: A structural network of microtubule inner proteins (MIPs) located inside the lumen of the A tubule of the axonemal microtubule doublet that helps stabilize the A tubule.
Identifier: GO:0160111
Parent terms: is a cellular anatomical structure; part of A axonemal microtubule; part of axonemal microtubule doublet inner sheath
Aspect: cellular component
Evidence codes: IBA biological aspect of ancestor; IEA electronic annotation; ISS sequence or structural similarity

Genes annotated directly (5):
- SPMIP8 (sperm microtubule inner protein 8): is active in, IBA; IEA
- EFCAB6 (EF-hand calcium binding domain 6): is active in, IEA
- SPMIP11 (sperm microtubule inner protein 11): is active in, IBA; IEA
- TEKTIP1 (tektin bundle interacting protein 1): is active in, ISS; IBA
- SPMIP9 (sperm microtubule inner protein 9): is active in, IEA

Genes annotated directly: is active in, ISS; IEA (12):
CFAP141 CFAP161 CFAP95 CIMIP2A CIMIP2C EFHB EFHC2 PIERCE1 PIERCE2 TEKT2 TEKT3 TEKT4

Genes annotated directly: is active in, IEA; ISS (4):
- RIBC1 (RIB43A domain with coiled-coils 1)
- RIBC2 (RIB43A domain with coiled-coils 2)
- SPAG8 (sperm associated antigen 8)
- TEKT5 (tektin 5)

Genes annotated directly: is active in, ISS (8):
CFAP68 NME7 TEKT1 SAXO4 CFAP107 CFAP53 EFHC1 MNS1
